Organism: Homo sapiens
Source: miEAA, miRPathDB Reactome mature

microRNAs (18):
hsa-miR-130b-3p, hsa-miR-135a-5p, hsa-miR-145-5p, hsa-miR-203a-3p, hsa-miR-205-5p, hsa-miR-29b-3p, hsa-miR-31-5p, hsa-miR-34a-5p, hsa-miR-34c-5p, hsa-miR-3621, hsa-miR-4508, hsa-miR-499a-3p, hsa-miR-499b-3p, hsa-miR-519a-3p, hsa-miR-550a-3p, hsa-miR-675-5p, hsa-miR-6786-3p, hsa-miR-9-3p

microRNA set: RUNX2 regulates bone development
